Curated Gene Ontology annotations of one organism
Evidence codes: ISS sequence or structural similarity

mitochondrial inner membrane (cellular component, GO:0005743)
- MT-CYB (Cytochrome b): located in, ISS
- MT-ND4L (NADH-ubiquinone oxidoreductase chain 4L): located in, ISS

respiratory chain complex I (cellular component, GO:0045271)
- MT-ND4L: part of, ISS

NADH dehydrogenase (ubiquinone) activity (molecular function, GO:0008137)
- MT-ND4L: enables, ISS

Organism: Platanista minor
